Organism: Rattus norvegicus
Source: Gene Ontology annotations
Aspect: biological process
Evidence codes: IEA electronic annotation; ISO sequence orthology; ISS sequence or structural similarity

Genes annotated directly (5):
- Klk8 (kallikrein related-peptidase 8): involved in, ISS; ISO
- Krt2 (keratin 2): involved in, ISO
- Ereg (epiregulin): involved in, ISS; IEA; ISO
- Cdh13 (cadherin 13): involved in, ISO
- Il17a (interleukin 17A): involved in, ISO

Genes annotated directly: involved in, IEA; ISO (5):
- Sdr16c5 (short chain dehydrogenase/reductase family 16C, member 5)
- Wnt16 (Wnt family member 16)
- Cfap100 (cilia and flagella associated protein 100)
- Fermt1 (FERM domain containing kindlin 1)
- Nfkbiz (NFKB inhibitor zeta)

Genes annotated directly: acts upstream of or within, ISO (9):
- Cdkn1a (cyclin-dependent kinase inhibitor 1A)
- Cdkn2a (cyclin-dependent kinase inhibitor 2A)
- Fam3c (FAM3 metabolism regulating signaling molecule C)
- Fst (follistatin)
- Irf6 (interferon regulatory factor 6)
- Ppard (peroxisome proliferator-activated receptor delta)
- Ptch1 (patched 1)
- Slurp2 (secreted Ly6/Plaur domain containing 2)
- Tp63 (tumor protein p63)

GO term: keratinocyte proliferation
The multiplication or reproduction of keratinocytes, resulting in the expansion of a cell population. Keratinocytes are epidermal cells which synthesize keratin and undergo a characteristic change as they move upward from the basal layers of the epidermis to the cornified (horny) layer of the skin.
Identifier: GO:0043616
Parent terms: is a epithelial cell proliferation
